Organism: Rattus norvegicus
Source: Rat Genome Database disease ontology annotations
Evidence codes: ISO sequence orthology

Genes annotated directly (1):
- Nek9 (NIMA-related kinase 9): ISO from OMIM

Disease: Nevus Comedonicus
A rare type of epidermal nevus with predilection for the face and neck area. NC is characterized by dilated, plugged follicular ostia containing lamellar keratinaceous material and grouped in a honeycomb pattern. Histologically, the lesions are large, grouped, dilated follicular ostia devoid of hair shafts but filled with keratin layers. (OMIM)
Identifier: DOID:9009038
Synonyms: NC; NEVUS COMEDONICUS SYNDROME
Parent terms: is a epidermal nevus; is a Nevus
